mitochondrial DNA metabolic process (GO:0032042)
Caenorhabditis elegans, WormEnrichr library Coexpression Predicted GO Biological Process 2018

Set type: genes predicted for the term from their co-expression with genes already linked to it

Genes (121):
hop-1, bud-31, F22B5.10, npp-13, ccnk-1, gtf-2H3, arl-5, xpa-1, vps-28, blos-1, aos-1, snr-5, sand-1, lin-52, rnp-4, daf-41, dhfr-1, dlc-1, T03F1.12, F25B4.7, rnf-113, natb-1, his-74, cyn-12, T13F2.2,
zipt-1, chn-1, tsen-2, C27F2.10, prel-1, lin-54, cfap-20, cwc-15, Y48E1C.2, blos-4, pmlr-1, nse-4, ZK512.4, apc-11, cep-1, isy-1, Y57E12AL.6, snu-13, mtg-1, dcs-1, tin-13, snrp-3, lsm-1, zhp-3, psf-2,
mrpl-51, sut-6, mdt-20, Y38A10A.7, mrg-1, lgg-3, ran-4, taf-11.2, cdk-1, fndc-1, lsm-6, ssup-72, H35B03.2, rpn-9, popl-7, rpb-9, snr-6, aps-1, R08D7.5, dnj-18, phip-1, bir-1, nstp-1, gtf-2F2, gfl-1,
mog-2, metl-1, utp-11, mutd-1, mals-1, repo-1, ubl-5, mrps-18A, dad-1, cyn-10, taf-11.3, kbp-1, rfc-2, spd-3, pfd-1, exos-3, kbp-2, F49C12.11, pbs-4, snr-2, memb-1, emr-1, rpn-12, mif-3, prp-18,
mrpl-58, mxl-1, psmd-9, lpd-8, rpn-8, taf-13, sod-2, snr-4, spt-4, pas-5, rei-1, ZC434.4, C07H6.2, emg-1, nol-16, ubc-9, sftb-6, psf-1, set-29, hpl-2, C49H3.4
